regulation of response to DNA damage checkpoint signaling
Rattus norvegicus, Gene Ontology annotations

Any process that modulates the frequency, rate or extent of response to DNA damage checkpoint signaling.

Identifier: GO:1902153
Synonyms: regulation of DNA damage checkpoint effector process; regulation of response to signal involved in DNA damage checkpoint
Parent terms: is a regulation of response to DNA integrity checkpoint signaling
Regulates: regulates response to DNA damage checkpoint signaling
Aspect: biological process
Evidence codes: IEA electronic annotation; ISO sequence orthology

Genes annotated directly (1):
- Tigar (TP53 induced glycolysis regulatory phosphatase): involved in, IEA; ISO
